Organism: Homo sapiens
Source: miEAA, miRTarBase mature

microRNAs (16):
hsa-miR-1250-3p, hsa-miR-1260b, hsa-miR-183-5p, hsa-miR-1915-3p, hsa-miR-26b-5p, hsa-miR-3074-5p, hsa-miR-4726-3p, hsa-miR-498-5p, hsa-miR-5001-3p, hsa-miR-6764-5p, hsa-miR-6778-3p, hsa-miR-6791-3p, hsa-miR-6829-3p, hsa-miR-6836-3p, hsa-miR-6840-3p, hsa-miR-7152-5p

microRNA set: IDH2
